Organism: Homo sapiens
Source: Probes & Drugs

Targets (4):
- FLT3 (fms related receptor tyrosine kinase 3): inhibitor; biochemical pActivity 6.55
- PIM1 (Pim-1 proto-oncogene, serine/threonine kinase): inhibitor; biochemical pActivity 8.3
- PIM2 (Pim-2 proto-oncogene, serine/threonine kinase): inhibitor; biochemical pActivity 6.62
- PIM3 (Pim-3 proto-oncogene, serine/threonine kinase): inhibitor; biochemical pActivity 7.38

Compound: TP-3654
